Organism: Drosophila melanogaster
Source: FlyBase gene groups

Transcription factor ii a (TFIIA) (3):
- TfIIA-S (Transcription-factor-IIA-S)
- TfIIA-S-2 (TfIIA-S-2)
- TfIIA-L (Transcription factor IIA L)

Transcription factor ii f (TFIIF) (3):
ear, TfIIFbeta, TfIIFalpha

Transcription factor ii e (TFIIE) (2):
- TfIIEalpha (Transcription factor IIEalpha)
- TfIIEbeta (Transcription factor IIEbeta)

Transcription factor ii b (TFIIB) (1):
- TfIIB (Transcription factor IIB)

Transcription factor ii d (TFIID) (17):
Taf4 Taf7 Taf5 Taf2 Taf10 Taf11 Gas41 Taf10b Taf1 Taf12 Taf3 caz Taf8 Taf9 Taf6 Taf13 Tbp

Transcription factor ii h holoenzyme (TFIIH) (10):
CycH, Tfb1, Cdk7, hay, Mat1, Xpd, Ssl1, Tfb4, Tfb5, mrn

Gene group: General transcription factors (GTF)
Identifier: FBgg0000335
Child terms with annotated genes: Transcription factor ii a (TFIIA) (3); Transcription factor ii f (TFIIF) (3); Transcription factor ii e (TFIIE) (2); Transcription factor ii b (TFIIB) (1); Transcription factor ii d (TFIID) (17); Transcription factor ii h holoenzyme (TFIIH) (10)
